Organism: Homo sapiens
Source: Human Phenotype Ontology gene annotations

Genes with this phenotype in their diseases (106):
- IARS2: Leigh syndrome (ORPHA:506, frequent)
- ISCA2 (iron-sulfur cluster assembly 2): multiple mitochondrial dysfunctions syndrome 4 (OMIM:616370, 1/1)
- TIMMDC1: Isolated complex I deficiency (ORPHA:2609, obligate); mitochondrial complex I deficiency, nuclear type 31 (OMIM:618251, 2/2)
- GUK1 (guanylate kinase 1): mitochondrial DNA depletion syndrome-21 (OMIM:621071, 2/2)
- ATP5F1A (ATP synthase F1 subunit alpha): combined oxidative phosphorylation deficiency 22 (OMIM:616045, 2/2)
- FLAD1 (flavin adenine dinucleotide synthetase 1): myopathy with abnormal lipid metabolism (OMIM:255100, 1/1)
- FBXL4 (F-box and leucine rich repeat protein 4): mitochondrial DNA depletion syndrome 13 (OMIM:615471, 16/36)
- MRPS23: combined oxidative phosphorylation deficiency 46 (OMIM:618952, 1/1)
- TK2 (thymidine kinase 2): mitochondrial DNA depletion syndrome, myopathic form (OMIM:609560)
- NDUFB10 (NADH:ubiquinone oxidoreductase subunit B10): Isolated complex I deficiency (ORPHA:2609, obligate); mitochondrial complex 1 deficiency, nuclear type 35 (OMIM:619003, 1/1)
- MRPL12: combined oxidative phosphorylation deficiency 45 (OMIM:618951, 1/1)
- MECR: MEPAN syndrome (ORPHA:508093, occasional)
- OPA1: mitochondrial DNA depletion syndrome 14B (cardioencephalomyopathic type) (OMIM:616896, 2/2)
- NDUFB3 (NADH:ubiquinone oxidoreductase subunit B3): Isolated complex I deficiency (ORPHA:2609, obligate); mitochondrial complex I deficiency, nuclear type 25 (OMIM:618246, 2/2)
- NDUFA8 (NADH:ubiquinone oxidoreductase subunit A8): mitochondrial complex I deficiency, nuclear type 37 (OMIM:619272, 1/1)
- NDUFS1 (NADH:ubiquinone oxidoreductase core subunit S1): Isolated complex I deficiency (ORPHA:2609, obligate); mitochondrial complex I deficiency, nuclear type 5 (OMIM:618226, 3/3)
- NDUFAF5 (NADH:ubiquinone oxidoreductase complex assembly factor 5): Isolated complex I deficiency (ORPHA:2609, obligate); mitochondrial complex I deficiency, nuclear type 16 (OMIM:618238, 3/3)
- MT-TL1 (mitochondrially encoded tRNA leucine 1 (UUA/G)): Hypertrophic cardiomyopathy with kidney anomalies due to mitochondrial DNA mutation (ORPHA:324525, frequent)
- SCN4A (sodium voltage-gated channel alpha subunit 4): congenital myopathy 22A, classic (OMIM:620351, 1/1)
- MRPS14: combined oxidative phosphorylation deficiency 38 (OMIM:618378, 1/1)
- ELAC2 (elaC ribonuclease Z 2): combined oxidative phosphorylation defect type 17 (OMIM:615440, 4/4)
- TAMM41: combined oxidative phosphorylation deficiency 56 (OMIM:620139, 2/2)
- NDUFS8 (NADH:ubiquinone oxidoreductase core subunit S8): Isolated complex I deficiency (ORPHA:2609, obligate); mitochondrial complex I deficiency, nuclear type 2 (OMIM:618222, 1/1)
- SUCLG1 (succinate-CoA ligase GDP/ADP-forming subunit alpha): mitochondrial DNA depletion syndrome 9 (OMIM:245400); Fatal infantile lactic acidosis with methylmalonic aciduria (ORPHA:17, frequent)
- NARS2: combined oxidative phosphorylation defect type 24 (OMIM:616239, 2/2)
- NDUFB11 (NADH:ubiquinone oxidoreductase subunit B11): Isolated complex I deficiency (ORPHA:2609, obligate); mitochondrial complex I deficiency, nuclear type 30 (OMIM:301021, 1/1)
- NDUFA6 (NADH:ubiquinone oxidoreductase subunit A6): Isolated complex I deficiency (ORPHA:2609, obligate); mitochondrial complex I deficiency, nuclear type 33 (OMIM:618253)
- BOLA3 (bolA family member 3): Multiple mitochondrial dysfunctions syndrome type 2 (ORPHA:401874, frequent); multiple mitochondrial dysfunctions syndrome 2 (OMIM:614299, 1/1)
- MTFMT: combined oxidative phosphorylation defect type 15 (OMIM:614947, 3/3); nuclear type mitochondrial complex I deficiency 27 (OMIM:618248, 2/2)
- AARS2: combined oxidative phosphorylation defect type 8 (OMIM:614096, 2/2)
- NDUFA10 (NADH:ubiquinone oxidoreductase subunit A10): mitochondrial complex I deficiency, nuclear type 22 (OMIM:618243, 1/1)
- PTCD3 (pentatricopeptide repeat domain 3): combined oxidative phosphorylation deficiency 51 (OMIM:619057, 1/1)
- RCC1 (regulator of chromosome condensation 1): infection-induced acute-onset axonal neuropathy (OMIM:621333, 1/1)
- NDUFS6 (NADH:ubiquinone oxidoreductase subunit S6): Isolated complex I deficiency (ORPHA:2609, obligate); mitochondrial complex I deficiency, nuclear type 9 (OMIM:618232, 1/1)
- RARS2: pontocerebellar hypoplasia type 6 (OMIM:611523, 2/3)
- NDUFS2 (NADH:ubiquinone oxidoreductase core subunit S2): Isolated complex I deficiency (ORPHA:2609, obligate); mitochondrial complex I deficiency, nuclear type 6 (OMIM:618228, 6/6)
- UQCC2 (ubiquinol-cytochrome c reductase complex assembly factor 2): mitochondrial complex III deficiency nuclear type 7 (OMIM:615824, 1/1)
- IBA57 (iron-sulfur cluster assembly factor IBA57): Autosomal recessive spastic paraplegia type 74 (ORPHA:468661, frequent); Multiple mitochondrial dysfunctions syndrome type 3 (ORPHA:363424, frequent); multiple mitochondrial dysfunctions syndrome 3 (OMIM:615330, 2/2)
- NSUN3 (NOP2/Sun RNA methyltransferase 3): combined oxidative phosphorylation deficiency 48 (OMIM:619012, 1/1)
- NDUFB9 (NADH:ubiquinone oxidoreductase subunit B9): Isolated complex I deficiency (ORPHA:2609, obligate); mitochondrial complex I deficiency, nuclear type 24 (OMIM:618245, 2/2)
- MT-ND2 (mitochondrially encoded NADH dehydrogenase 2): Isolated complex I deficiency (ORPHA:2609, obligate)
- NDUFB8 (NADH:ubiquinone oxidoreductase subunit B8): mitochondrial complex I deficiency, nuclear type 32 (OMIM:618252, 1/1)
- TRMU: Mitochondrial myopathy with reversible cytochrome C oxidase deficiency (ORPHA:254864, frequent)
- GTPBP3: combined oxidative phosphorylation defect type 23 (OMIM:616198, 9/10); Combined oxidative phosphorylation defect type 23 (ORPHA:444013, occasional)
- SLC25A4 (solute carrier family 25 member 4): mitochondrial DNA depletion syndrome 12A (cardiomyopathic type), autosomal dominant (OMIM:617184, 3/4)
- FOXRED1 (FAD dependent oxidoreductase domain containing 1): Isolated complex I deficiency (ORPHA:2609, obligate); mitochondrial complex I deficiency, nuclear type 19 (OMIM:618241, 2/2)
- MGME1: mitochondrial DNA depletion syndrome 11 (OMIM:615084, 4/4)
- NDUFAF8 (NADH:ubiquinone oxidoreductase complex assembly factor 8): Isolated complex I deficiency (ORPHA:2609, obligate); mitochondrial complex I deficiency, nuclear type 34 (OMIM:618776)
- TRMT10C: combined oxidative phosphorylation defect type 30 (OMIM:616974, 2/2)
- NDUFAF1 (NADH:ubiquinone oxidoreductase complex assembly factor 1): Isolated complex I deficiency (ORPHA:2609, obligate); mitochondrial complex I deficiency, nuclear type 11 (OMIM:618234, 1/1)
- MT-ND3 (mitochondrially encoded NADH dehydrogenase 3): Isolated complex I deficiency (ORPHA:2609, obligate)
- ACAD9 (acyl-CoA dehydrogenase family member 9): Acyl-CoA dehydrogenase 9 deficiency (ORPHA:99901, obligate); acyl-CoA dehydrogenase 9 deficiency (OMIM:611126, 4/4)
- SFXN4 (sideroflexin 4): growth and developmental delay-hypotonia-vision impairment-lactic acidosis syndrome (OMIM:615578, 2/2)
- TRIT1 (tRNA isopentenyltransferase 1): combined oxidative phosphorylation deficiency 35 (OMIM:617873, 1/1)
- TIMM22: combined oxidative phosphorylation deficiency 43 (OMIM:618851, 1/1)
- NDUFS3 (NADH:ubiquinone oxidoreductase core subunit S3): Isolated complex I deficiency (ORPHA:2609, obligate); mitochondrial complex I deficiency, nuclear type 8 (OMIM:618230, 1/1)
- CRLS1 (cardiolipin synthase 1): combined oxidative phosphorylation deficiency 57 (OMIM:620167, 1/1)
- MRPS16: combined oxidative phosphorylation defect type 2 (OMIM:610498, 1/1)
- NDUFAF6 (NADH:ubiquinone oxidoreductase complex assembly factor 6): mitochondrial complex I deficiency, nuclear type 17 (OMIM:618239, 6/6)
- MRPL39: combined oxidative phosphorylation deficiency 59 (OMIM:620646, 1/1)
- PTPMT1: neurodevelopmental disorder with ataxia and brain abnormalities (OMIM:621199, 1/1)
- MIEF2: combined oxidative phosphorylation deficiency 49 (OMIM:619024, 1/1)
- AGK (acylglycerol kinase): Sengers syndrome (OMIM:212350, 2/2)
- VARS2: combined oxidative phosphorylation defect type 20 (OMIM:615917, 1/1)
- EARS2: leukoencephalopathy-thalamus and brainstem anomalies-high lactate syndrome (OMIM:614924, 1/1)
- NDUFA2 (NADH:ubiquinone oxidoreductase subunit A2): mitochondrial complex I deficiency, nuclear type 13 (OMIM:618235, 3/3)
- MPV17: mitochondrial DNA depletion syndrome 6 (hepatocerebral type) (OMIM:256810, 5/8)
- MTO1: Mitochondrial hypertrophic cardiomyopathy with lactic acidosis due to MTO1 deficiency (ORPHA:314637, frequent)
- NDUFV2 (NADH:ubiquinone oxidoreductase core subunit V2): Isolated complex I deficiency (ORPHA:2609, obligate); mitochondrial complex I deficiency, nuclear type 7 (OMIM:618229, 2/2)
- MRM2: mitochondrial DNA depletion syndrome 17 (OMIM:618567, 1/1)
- POLG (DNA polymerase gamma, catalytic subunit): mitochondrial DNA depletion syndrome 4b (OMIM:613662, 2/2)
- NUBPL: Isolated complex I deficiency (ORPHA:2609, obligate); mitochondrial complex I deficiency, nuclear type 21 (OMIM:618242, 1/1)
- NDUFA13 (NADH:ubiquinone oxidoreductase subunit A13): mitochondrial complex I deficiency, nuclear type 28 (OMIM:618249, 2/2)
- NDUFB7 (NADH:ubiquinone oxidoreductase subunit B7): mitochondrial complex I deficiency, nuclear type 39 (OMIM:620135, 1/1)
- YARS2 (tyrosyl-tRNA synthetase 2): myopathy, lactic acidosis, and sideroblastic anemia 2 (OMIM:613561, 3/3)
- MRPS22: hypotonia with lactic acidemia and hyperammonemia (OMIM:611719, 1/1)
- MT-TE (mitochondrially encoded tRNA glutamic acid): Mitochondrial myopathy with reversible cytochrome C oxidase deficiency (ORPHA:254864, frequent)
- SLC25A10 (solute carrier family 25 member 10): mitochondrial DNA depletion syndrome 19 (OMIM:618972, 1/1)
- ISCU (iron-sulfur cluster assembly enzyme): hereditary myopathy with lactic acidosis due to ISCU deficiency (OMIM:255125, 1/1)
- NDUFV1 (NADH:ubiquinone oxidoreductase core subunit V1): Isolated complex I deficiency (ORPHA:2609, obligate); mitochondrial complex I deficiency, nuclear type 4 (OMIM:618225, 3/3)
- NDUFA11 (NADH:ubiquinone oxidoreductase subunit A11): Isolated complex I deficiency (ORPHA:2609, obligate); mitochondrial complex I deficiency, nuclear type 14 (OMIM:618236, 4/4)
- QRSL1 (glutaminyl-tRNA amidotransferase subunit QRSL1): combined oxidative phosphorylation deficiency 40 (OMIM:618835, 6/7)
- NDUFS7 (NADH:ubiquinone oxidoreductase core subunit S7): Isolated complex I deficiency (ORPHA:2609, obligate)
- TSFM: fatal mitochondrial disease due to combined oxidative phosphorylation defect type 3 (OMIM:610505, 2/2)
- TEFM: combined oxidative phosphorylation deficiency 58 (OMIM:620451, 3/3)
- NDUFAF2 (NADH:ubiquinone oxidoreductase complex assembly factor 2): Isolated complex I deficiency (ORPHA:2609, obligate); mitochondrial complex I deficiency, nuclear type 10 (OMIM:618233, 1/1)
- NDUFA1 (NADH:ubiquinone oxidoreductase subunit A1): Isolated complex I deficiency (ORPHA:2609, obligate); mitochondrial complex I deficiency, nuclear type 12 (OMIM:301020, 3/3)
- MTRFR: combined oxidative phosphorylation defect type 7 (OMIM:613559)
- NDUFA12 (NADH:ubiquinone oxidoreductase subunit A12): mitochondrial complex I deficiency, nuclear type 23 (OMIM:618244, 1/1)
- GATC (glutamyl-tRNA amidotransferase subunit C): combined oxidative phosphorylation deficiency 42 (OMIM:618839)
- NDUFAF3 (NADH:ubiquinone oxidoreductase complex assembly factor 3): Isolated complex I deficiency (ORPHA:2609, obligate); mitochondrial complex I deficiency, nuclear type 18 (OMIM:618240, 5/5)
- SLC25A26 (solute carrier family 25 member 26): combined oxidative phosphorylation deficiency 28 (OMIM:616794)
- TMEM126B (transmembrane protein 126B): Isolated complex I deficiency (ORPHA:2609, obligate); mitochondrial complex I deficiency, nuclear type 29 (OMIM:618250, 3/3)
- NDUFAF4 (NADH:ubiquinone oxidoreductase complex assembly factor 4): Isolated complex I deficiency (ORPHA:2609, obligate); mitochondrial complex I deficiency, nuclear type 15 (OMIM:618237, 4/4)
- GFM1: hepatoencephalopathy due to combined oxidative phosphorylation defect type 1 (OMIM:609060, 1/1)
- TXN2 (thioredoxin 2): Combined oxidative phosphorylation defect type 29 (ORPHA:478029, very frequent); combined oxidative phosphorylation deficiency 29 (OMIM:616811)
- DGUOK (deoxyguanosine kinase): mitochondrial DNA depletion syndrome 3 (hepatocerebral type) (OMIM:251880)
- C1QBP (complement C1q binding protein): combined oxidative phosphorylation deficiency 33 (OMIM:617713, 4/4)
- NDUFA9 (NADH:ubiquinone oxidoreductase subunit A9): Isolated complex I deficiency (ORPHA:2609, obligate); mitochondrial complex I deficiency, nuclear type 26 (OMIM:618247, 1/1)
- PUS1 (pseudouridine synthase 1): myopathy, lactic acidosis, and sideroblastic anemia 1 (OMIM:600462, 2/2)
- NDUFS4 (NADH:ubiquinone oxidoreductase subunit S4): Isolated complex I deficiency (ORPHA:2609, obligate); mitochondrial complex I deficiency, nuclear type 1 (OMIM:252010, 3/3)
- FDXR (ferredoxin reductase): multiple mitochondrial dysfunctions syndrome 9B (OMIM:620887, 2/4)
- TRMT5 (tRNA methyltransferase 5): combined oxidative phosphorylation defect type 26 (OMIM:616539, 1/2)
- CARS2: Combined oxidative phosphorylation defect type 27 (ORPHA:477774, frequent); combined oxidative phosphorylation defect type 27 (OMIM:616672, 1/1)
- NDUFC2 (NADH:ubiquinone oxidoreductase subunit C2): mitochondrial complex I deficiency, nuclear type 36 (OMIM:619170, 3/3)
- MT-ND1 (mitochondrially encoded NADH dehydrogenase 1): Isolated complex I deficiency (ORPHA:2609, obligate)

Phenotype: Decreased activity of mitochondrial complex I
A reduction in the activity of the mitochondrial respiratory chain complex I, which is part of the electron transport chain in mitochondria.
Identifier: HP:0011923
Parent terms: is a Decreased activity of mitochondrial respiratory chain
